Organism: Macaca mulatta
Source: Gene Ontology annotations
Aspect: biological process
Evidence codes: IBA biological aspect of ancestor; IEA electronic annotation

Genes annotated directly (3):
- CYP2C18 (cytochrome P450 family 2 subfamily C member 18): involved in, IEA
- CYP4A11 (cytochrome P450 family 4 subfamily A member 11): involved in, IBA
- CYP4A45 (cytochrome P450 family 4 subfamily A member 45): involved in, IBA

Further genes annotated to more specific terms (24):
- A0A1D5QRA2
- ALOX5 (arachidonate 5-lipoxygenase)
- ALOX5AP (arachidonate 5-lipoxygenase activating protein)
- CD74 (CD74 molecule)
- CTHRC1 (collagen triple helix repeat containing 1)
- DAGLB (diacylglycerol lipase beta)
- LOC717517 (group 10 secretory phospholipase A2)
- LOC720345 (glutathione hydrolase 5 proenzyme)
- LTA4H (leukotriene A4 hydrolase)
- LTC4S (leukotriene C4 synthase)
- MGST2 (microsomal glutathione S-transferase 2)
- PLA2G4A (phospholipase A2 group IVA)
- PLA2G5 (phospholipase A2 group V)
- PNPLA8 (patatin like phospholipase domain containing 8)
- PRG3 (proteoglycan 3, pro eosinophil major basic protein 2)
- PRXL2B (peroxiredoxin like 2B)
- PTGDS (prostaglandin D2 synthase)
- PTGES (prostaglandin E synthase)
- PTGES2 (prostaglandin E synthase 2)
- PTGES3 (prostaglandin E synthase 3)
- PTGIS (prostaglandin I2 synthase)
- PTGS1 (prostaglandin-endoperoxide synthase 1)
- PTGS2 (prostaglandin-endoperoxide synthase 2)
- TBXAS1 (thromboxane A synthase 1)

GO term: icosanoid biosynthetic process
The chemical reactions and pathways resulting in the formation of icosanoids, any of a group of C20 polyunsaturated fatty acids.
Identifier: GO:0046456
Synonyms: eicosanoid biosynthesis; eicosanoid biosynthetic process; eoxin biosynthesis; eoxin synthesis; icosanoid anabolism; icosanoid biosynthesis
Parent terms: is a icosanoid metabolic process; is a carboxylic acid biosynthetic process
Child terms with annotated genes: leukotriene biosynthetic process (9); prostanoid biosynthetic process (16)
